Gene list: TG(18:1(11Z)/15:0/20:4(5Z,8Z,11Z,14Z))
Species: Homo sapiens
Database: Harmonizome dataset HMDB Metabolites of Enzymes
Link: http://www.hmdb.ca/metabolites/HMDB49103
Set type: metabolite
Association: protein-metabolite associations by manual literature curation
Measurement: association by literature curation

Genes (34):
MTTP P4HB APOE CD36 CEL APOC3 LIPE LIPA MOGAT2 LIPG CPT1A MOGAT1 PNPLA4 LPL DGAT1 LIPC CPT1B APOA4 APOA5 CETP DGAT2 PNLIPRP2 LIPF MGLL SLC27A1
PNPLA3 APOA1 CPT2 PLB1 APOB CES1 PNLIP PNLIPRP1 MOGAT3
